Relations of Homo sapiens RELA in MSigDB transcription factor motif sets, through Pathway Commons

RELA controls expression of AAMDC; ABHD8; ABI3; ACAN; ACTN1; ACTN3; ADGRB2; AGPAT1; AKT1S1; ALG6; AMOTL1; ANKFN1; AP1S2; APPL1; ARHGAP44; ARHGAP5; ARHGAP8; ARHGEF2; ARPC2; ASCL3; ASH1L; ATOH1; ATP1B1; AZIN1; BAZ2B.
RELA controls expression of BCKDK; BCL3; BCL6B; BDNF; BFSP1; BIRC3 [PMID 9294162]; BLCAP; BMF; BMP2K; BNC2; C1QL1; CACNG3; CALCOCO1; CASKIN2; CBX2; CCDC107; CCL5; CCM2L; CCN2; CD40; CD69; CD70; CD83; CD86; CDC14A.
RELA controls expression of CDC42SE1; CDK6; CFAP69; CHD4; CHD6; CLCN1; CLCN2; CLDN5; CLOCK; COL11A2; COL16A1; COQ8B; CPD; CREB1; CSF1R; CSF2RB; CTAGE4; CTDSP1; CTDSPL2; CUEDC1; CXCL10; CXCL11; CXCL16; CXCL2; CXCL5.
RELA controls expression of CXCL6; CXCL9; CXCR5; CYB5A; CYLD; CYP2D6; DAP3; DCLK1; DDR1; DOCK4; DSC2; E2F3; EBF1; EBI3; EDN2; EGF; EHF; EIF4A2; EIF4G1; EIF5A; ENO3; ERN1; ETV6; FAM43B; FBXL12.
RELA controls expression of FGF1; FGF12; FGF17; FLOT1; FLRT1; FOXJ2; FOXS1; FTHL17; FUT7; G3BP1; GABRB1; GADD45B; GATA4; GDPD5; GEN1; GGNBP2; GNAO1; GNB1; GNG4; GNGT2; GPBP1; GPHN; GPM6A; GREM1; GRIN2D.
RELA controls expression of GRK5; HCFC1; HCST; HIVEP1; HNRNPR; HOXA11; HOXB9; HSD11B2; HSD3B7; HSP90B1; HTR3B; ICAM1 [PMID 10760263, 23114885, 24436987, 24513509, 29329563, 35724838]; IER3 [PMID 19747488]; IER5; IFNB1; IGDCC3; IL13; IL17C; IL1A [PMID 34520756]; IL1RAPL1; IL1RN; IL23A [PMID 15583831, 16622035]; IL27; IL27RA; IL2RA.
RELA controls expression of IL4I1; IL6ST; ILK; INO80D; IRF1; ITGB4; ITPKC; JAK3; JARID2; KANSL1L; KAT7; KCNH3; KCNN2; KCNN3; KCNS3; KCNT2; KLK9; KRT23; KRT36; KRTAP13-1; KY; LAMA1; LIG1; LINC01138; LIX1L.
RELA controls expression of LRCH1; LTA; LTB; MADCAM1; MAG; MAML2; MAP3K11; MAP3K8; MAP4K2; MAPK6; MED1; MIA; MIDEAS; MIR17HG; MITF; MLLT11; MLLT6; MMP9; MOB3C; MSC; MSN; MSX1; NDUFB9; NFAT5; NFKB2.
RELA controls expression of NFKBIA [PMID 16200195]; NFKBIB; NFKBID; NIBAN1; NIPBL; NLK; NOD2; NOL4; NR2F2; NTN1; NUFIP2; NXPH4; OPCML; ORAI1; P2RY10; PAN2; PARP8; PCBP4; PCDH10; PCDH12; PCSK2; PFN1; PLAU; PLXNB1; PNKD.
RELA controls expression of POU2F3; PPP1R13B; PRDM12; PRX; PTGES; PTHLH; PTMS; PURG; RALGDS; RANBP10; RAP2C; RASGRP4; RASSF2; RBMS1; REL; RELB; RFX5; RIMS2; RIN2; RND1; RNF43; RPS19; RPS6KA4; RRAS; RRP8.
RELA controls expression of RSF1; S1PR2; SALL1; SAMSN1; SDC4; SEC14L2; SEC63; SESN2 [PMID 25637945]; SH2B3; SHOX2; SIN3A; SIRT2; SIX4; SIX5; SLAMF8; SLC11A2; SLC12A2; SLC16A6; SLC44A1; SLC6A12; SMC6; SMOC1; SMPD3; SOBP; SOX10.
RELA controls expression of SOX3; SOX5; SP6; SPTB; STAT6; STC2; STON2; STX19; STX4; SUCO; SUN2; TAFAZZIN; TAL1; TASL; TATDN1; TBC1D17; TCEA2; TFE3; TIAL1; TIFA; TJAP1; TLX1; TLX3; TNF [PMID 21347231, 22241084, 24436987, 24513509, 37769864]; TNFRSF1B.
RELA controls expression of TNFRSF9; TNFSF15; TNFSF18; TNIP1; TP53 [PMID 31682781]; TP63; TRAF4; TRIB2; TRIM47; TRPC4; TSEN54; TSLP; TSNAXIP1; TSPEAR; TUBGCP4; TUT1; UACA; UBD; UBE2D3; UBE2H; UBE2I; UBE4B; UPF2; VCAM1; VEZF1.
RELA controls expression of VSX2; WNT10A; WNT10B; WNT4; WRAP53; WRN; XKR8; YWHAQ; YWHAZ; YY1AP1; ZBTB11; ZBTB5; ZBTB9; ZDHHC8; ZEB1; ZFHX3; ZFP36L2; ZIC4; ZMYND15; ZNF232; ZNF384; ZSCAN29; ZSWIM9.
RELA has its expression controlled by ATF3; CEBPA; E4F1; EGR2; EGR4; ELF1; GCM1; HMGA1; JUN; MECOM; MTF1; NHLH1; REPIN1; RXRB; SP1; STAT1; STAT6; UBP1; YY1.